# BC3C

Organism: Homo sapiens
Source: Harmonizome dataset CCLE Cell Line Gene Expression Profiles
Set type: cell line
Association: gene-cell line associations by differential expression of gene across cell lines
Measurement: gene expression by microarray

disease: carcinoma, transitional cell (Cell Line Ontology, CLO_0001893)

High expression (206):
GSR, FEZ1, NTRK2, SOST, RTRAF, KYNU, ABCC1, LOC100507033, ATRN, NRG1, NECAB2, G3BP1, TPRXL, KLB, OSGIN1, FAM120A, UNKL, GLE1, LTB4R, ABCA4, PALM2AKAP2, PTHLH, NAB1, VAV2, TXN,
KIAA0319, BICD2, PLAA, IGFL1, MYL2, RARB, NCK1, CBR1, LRRC8A, PGD, MEGF9, SRXN1, VCP, NCF2, IL40, PLXNA1, CXorf58, RIMKLB, PLSCR4, CST8, GBP6, SLC27A4, THBD, CTSB, JOSD1,
NDRG4, BPNT2, KRT5, SOX7, LOC100505664, OSBP2, ZFX, TBC1D2, AIFM2, L3HYPDH, PSMD5, MTHFSD, NEFL, UBQLN1, CEP20, PSMD7, MDGA1, TNFSF9, TEX36, SLC7A11, GCLM, TREML3P, AKR1C1, CDH5, MMP28,
PEDS1, CDH8, TMTC3, PAX7, EEF2K, SERPINB5, KEAP1, ATP6V1A, ALDH3A2, CSN2, UMPS, AKR1B10, MAOB, EFNB1, HTR1D, IL36B, TEK, TPRG1, DNASE1L3, SLC47A1, FAT2, TSPAN7, ATP1B3, PRDX1, AFAP1L2,
SUSD2, ITGA6, HRCT1, CIZ1, SDCBP, TUBB4B, AKR1C2, RAB14, EMILIN3, MFAP5, PRPF4, GPX2, DCAF4, PDCL, NOS1, MMADHC, TRPV4, CALCRL, TP63, PPP1R12A, PYGB, TUSC3, MUL1, WDR47, TRIM7,
TDP2, BARX1, ALDH3A1, GLA, EPHB3, CD109, NMRAL2P, AGPS, FBXO30, NKX2-2, BOD1L2, MARCKS, DNAJA1, EFHD2, CLTA, DOCK5, ANXA10, PC, PRPS1L1, CFDP1, CYP2B7P, SPARCL1, TMOD1, PTGR1, CPNE3,
SLC40A1, PSMD14, CARNMT1, BCR, KRT9, DAAM1, PRPS2, TBX18, UQCRC2, FYB1, SIX2, STON2, F2RL2, DGKH, FLYWCH1, GTF3C4, PHEX, AFAP1L1, ZFAND5, ANKUB1, RBM23, CEP55, EXOSC6, STAM2, NMD3,
CCAR2, AR, ADH7, DPPA2, ALDOA, ATP5MC3, FGFBP1, EPB41L4A, KRT17, GSTM4, CDC25B, FOXF2, SLC7A5, NCBP1, SLC6A6, OSBPL11, TLK1, NUP214, HCCS, ARAP3, ERMP1, EGFL6, RNF217, PSG4, URM1,
DENND2C, PPP6C, CD163, TPPP3, IFT38, ALOX12

Low expression (218):
ZFAND2B LCN10 AKAP9 WSB1 VNN2 RTBDN VENTXP1 PF4V1 ECEL1 LOC100506882 DDX4 VPS37D ZNF444 ANKRD19P COX7A1 AK5 PRSS1 YPEL1 MOSPD3 BHLHE23 LOC284865 LINC00477 MMD CRB2 LOC100505555
ZNF821 GFRA2 NR1D1 NDUFA5 AMELY PIGK ORMDL3 GCK CXCR5 ZSCAN21 SYT7 ASB3 HSPB7 MXD4 ARF5 FATE1 SCN5A YIPF4 FIS1 RBPJ ATXN7L3 MMD2 LOC51145 LUZP2 CNPPD1
RIPOR3 TNP1 KLHL1 GSC2 TNNT2 MYH6 VN1R1 PRRG3 IL4 PRR32 ZNF783 ALKAL2 IFT88 CUL9 LOC728024 SNHG32 GUSB CCL17 CCL24 MPZ GJA4 SPIC GPCPD1 INS TMEM175
DMTF1 DUSP15 AFTPH LCT AGAP2 APOBEC1 CLIP3 AGER SAMD10 IL3RA AKAP4 KIF25 CMTM7 FUT6 SLITRK5 SF3B6 MYO15A RARA WNT6 RAB40A RP9 PLAC9 ZNF142 PLCH2 DEUP1
LOC148709 TECPR1 CSRNP1 IL19 LYZL4 TRPV6 LOC100507506 ACSM1 POLI MTURN UBALD2 FCRL5 PILRA ZBTB49 HSD11B1L CTRC ADGRB3 KLHL17 GDF5 SFT2D3 C7orf33 HEATR5B BOC PRM1 MAB21L2
FAM209B RPPH1 KLHDC8A ZNF579 SPATA31H1 ROM1 CYP4F22 SUCO SLC75A1 YIPF2 LRRTM4 DUSP8 NAALAD2 DBH NUDT17 PGPEP1 DIO3OS TMEM128 SPIN3 TMEM221 UBE2D4 RBM48 FBXO11 SLC8A2 KIR3DL1
UPK3B RLN1 ZNF524 CD27 HAPLN1 TAS2R14 OSTC PCA3 COX7A2L CLASRP PIK3CG VPS54 ZNF835 CALHM1 MUC5B TMEM219 VWA3A INHA TRPT1 SLC43A2 SPRR4 AKAP5 DOCK8-AS1 PAFAH1B3 C2orf81
PCDHAC1 DRC2 SUPT7L ZIC4 TRBV7-8 RNF180 NATD1 MYSM1 WNT9B CD74 PPP1R12C ARMCX3 CFAP70 ICE1 LINC00314 CYTIP B4GALNT3 KCNQ3 TYW1 CSH1 LOC100294362 RFX1 TBX4 ZNF394 LOC731424
ARID3A GLCCI1 CRTC2 EXOC3-AS1 DRP2 ZNF816 SUMF2 NFATC2 IGDCC3 TEKT5 TM6SF2 CCL13 TRIM69 ZNF865 PGC BRD9 CDC14A KNDC1
